Organism: Xenopus tropicalis
Source: Gene Ontology annotations
Aspect: biological process
Evidence codes: IBA biological aspect of ancestor

Genes annotated directly (1):
- apold1 (apolipoprotein L domain containing 1): involved in, IBA

Further genes annotated to more specific terms (1):
- add1 (adducin 1)

GO term: regulation of endothelial cell differentiation
Any process that modulates the frequency, rate or extent of endothelial cell differentiation.
Identifier: GO:0045601
Parent terms: is a regulation of epithelial cell differentiation
Regulates: regulates endothelial cell differentiation
Child terms with annotated genes: regulation of endothelial cell development (1)
